Relations of Homo sapiens ENOPH1 in MSigDB transcription factor motif sets, through Pathway Commons

ENOPH1 has its expression controlled by AHR; EGR1; EGR2; EGR3; EGR4; LEF1; MAX; MAZ; MYC; MYCN; MYOD1; NRF1; REPIN1; SP1; TFAP2A; TFAP2C.